Transcription factor: SOX21 (SRY-box transcription factor 21)
Species: Homo sapiens
Database: ChEA3 tissue library, osteoblast
Content: genes co-expressed with the factor in samples of this tissue

Co-expressed genes (300):
NKX2-4, HOXB5, UTF1, CIR1P2, L1CAM, HOXB8, HOXB6, AVPR2, MEPE, ADGRA1, KCNH2, PAX7, TAC3, CDX2, GATA5, MYL1, IRS4, MAGEB2, RP11-408E5.4, AC006548.26, AC073464.11, AP000362.1, CASP1P1, CH17-60O17.1, CH17-60O17.4,
CTD-2272G21.1, CTD-2526L21.2, CTD-2587H24.4, CTD-2651B20.2, CYP4F32P, DUX4L10, DUX4L11, DUX4L14, DUX4L15, ENSAP3, FAM8A3P, FGFR1OP2P1, GAGE12C, GAGE12D, GKN3P, HBZ, HMGB1P29, IGHV3-42, IGHV3-79, IGLV3-29, IGLV7-46, KRTAP8-2P, MGAT2P1, MRPL50P1, MTCO2P4,
MYCLP2, NCOR1P3, OR8S21P, PPP1R26P3, PPP1R2P5, RP1-66C13.4, RP11-1149M3.2, RP11-130N24.2, RP11-16F15.4, RP11-179A10.3, RP11-197B12.1, RP11-294C11.11, RP11-294C11.3, RP11-300I6.5, RP11-366M4.14, RP11-432M8.19, RP11-544M22.3, RP11-636N17.1, RP11-983G14.2, RP4-607J2.1, RPL7P3, RPP40P2, SSR1P2, TRBV12-2, TRIM43CP,
TRIM51BP, UGT1A5, UNCX, USP17L12, USP17L21, VDAC1P12, VN1R91P, LA16C-349E11.1, SHD, RP1-302G2.5, MYOD1, VGLL2, OR10R3P, WT1, MYF5, RP6-24A23.6, ACTC1, RAPSN, GABRA3, GPR179, TNNI1, C6orf15, MAGEB6, MYMK, MYH7,
NCAPGP2, RP11-320N7.1, MYL2, POU4F1, AC006022.4, AF238380.8, FAM166AP1, FGF4, FIGLA, IL6RP1, MS4A13, OR7E83P, RP11-230C9.1, RP5-1100H13.3, RP5-831C21.1, SPIC, TRIM49D1, YY1P1, F13A1, XAGE1A, CHRND, NGFR, ELAVL2, BECN2, BPIFA1,
ASB5, LBX1, SMYD1, CDH15, BEND4, NPY5R, PRRT4, MSTN, NKX2-1, ALPK3, HOXB3, OR2W3, MYBPC1, LHX6, MYOG, PRAME, PAGE2, NOP56P2, WNT3A, CHRNA1, SOX8, HOXB9, KCNQ2, MNX1, FLT4,
DUSP9, CAMKV, FNDC5, SGCA, SBK2, SP9, EPHA7, NRAP, ACTA1, SFRP5, KLHL41, MYL11, TNNT2, UTS2R, CKM, MYO18B, FOXD3, CAV3, TNFRSF13C, MMP9, PRR35, CT45A10, KLK8, RP11-775A1.2, DUSP13B,
SAGE1, FITM1, HS3ST5, RP11-723C11.2, XIRP2, AMH, GZMB, DUX4L13, GH2, IGHVII-65-1, ARPP21, CBFA2T3, NNAT, HMX1, MB, MAPK15, NES, TNNC1, TCF15, IGFBPL1, MYBPH, ELMOD1, JPH1, GATA4, GALNT13,
PAGE5, MAGEA2, KLHL40, MYO3A, TP73, CHRNG, MGAT5B, MAGEA1, ACTB, OR2T8, RASGRF1, FGFR4, TRIM58, PITX3, OLIG2, ARHGAP4, LAD1, HOOK1, GATM, MYF6, NKX3-2, FXYD6, MEGF10, FAM163B, RBFOX1,
MUSK, RP11-551L14.8, CHRNA4, VASH2, AC079987.2, RP13-26D14.2, TRGV2, BMP7, TNNT3, LTK, PRF1, MAGEA4, EN2, DLL1, MPO, TBX20, PRDM13, DOK7, LRRC17, BHLHE23, CARD18, GRPEL2P3, IGHV7-81, IGLC3, OR2AT2P,
OR7E163P, RP11-273P3.1, RP11-63E5.1, SCGB1C1, TRDV2, ILF3, HOXB4, CHRNB1, MYCL, SFTA3, GABRQ, RP1-85D24.1, COX6A2, LYPD6, WNK2, VSIG2, MATK, NKAIN4, GBX1, FOLR1, LHX1, ADGRG6, HAND1, TRIM55, TMEM229A,
MEIOB, QRFPR, CYP4F22, NUP210P1, RP11-169D4.4, RPL23AP28, LIN28B, CRPP1, RP11-641A6.8, SMPX, TIE1, KCNJ4, IGKV1OR-2, FRMPD1, NKX1-2, CA2, TMEM235, PIK3AP1, CTD-2318O12.1, SKP2, OR4F4, GPC2, PRPH, NCAM1, RP11-415I12.2
